Gene set: Arrhythmia, Sinus
Species: Homo sapiens
Database: Harmonizome dataset CTD Gene-Disease Associations
Link: http://ctdbase.org/detail.go?type=disease&acc=MESH:D001146
Set type: disease
Association: gene-disease associations by manual literature curation
Measurement: association by literature curation

Genes (9):
- SLC22A3 (solute carrier family 22 member 3)
- FOS (Fos proto-oncogene, AP-1 transcription factor subunit)
- MAPK3 (mitogen-activated protein kinase 3)
- MAPK1 (mitogen-activated protein kinase 1)
- AVP (arginine vasopressin)
- SLC22A2 (solute carrier family 22 member 2)
- CASP3 (caspase 3)
- TNF (tumor necrosis factor)
- ADRA2A (adrenoceptor alpha 2A)
